Curated Gene Ontology annotations of one organism
Evidence codes: ISS sequence or structural similarity

mitochondrial inner membrane (cellular component, GO:0005743)
- MT-CYB (Cytochrome b): located in, ISS

Organism: Spermophilus dauricus
